Organism: Mus musculus
Source: UniBind robust binding sites (part 5 of 7)
Method: ChIP-seq peaks with a well-placed motif match, within 1000 bases of a transcription start site; from most of the collection's experiments

Genes with a site, most supported first, continued:
Gm16618, Vps8, Igf2bp2, 4632428C04Rik, ENSMUSG00000101888, Nrros, Rubcn, Slc12a8, E130310I04Rik, ENSMUSG00000084602, Gm9968, Gm29686, Col8a1, Dcbld2, ENSMUSG00000086827, St3gal6, Arl13b, Gm49627, Zfp654, Cggbp1, Robo1, Rbm11, Gm49603, Gm10791, Gm32624,
Rwdd2b, Tiam1, Gm49708, Gm49709, Clic6, ENSMUSG00000116589, Erg, Brwd1, ENSMUSG00000117289, A630089N07Rik, Gm49797, Gm49221, Rnaset2b, Gm49721, ENSMUSG00000023809, Rnaset2a, Gm49673, 6530411M01Rik, ENSMUSG00000117227, ENSMUSG00000085705, Tcte2, Gm49936, Zfp960, Gm5165, Zfp994,
ENSMUSG00000098164, Zfp40, Pkmyt1, Prss32, Meiob, Spsb3, Nubp2, Uqcc4, Ube2i, Sstr5, Decr2, Gm8225, Taf11, ENSMUSG00000117171, Rpl10a, Gm49889, Cpne5, Pi16, Tmem217b, Gm50244, Cryaa, Pdxk-ps, Zfp952, Hnrnpm, Angptl4,
Ring1, Mir219a-1, Gm26940, Mir219c, H2-DMa, Psmb8, 1110038B12Rik, Gm25744, Lsm2, Gm22589, Cchcr1, Tcf19, Cdsn, Mdc1, H2-T24, H2-T13, ENSMUSG00000092457, Gm20545, ENSMUSG00000092317, Ppp1r11, Or2i1, ENSMUSG00000092556, Rcan2, ENSMUSG00000096425, Tjap1,
Abcc10, Slc22a7, Pex6, Treml2, Dpp9, Rpl36, Clpp, Tnfsf14, Gm49856, Man2a1, Gm47471, Rasgrp3, Gm50034, Vit, Thumpd2, Prepl, Camkmt, Prkce, Gm50011, ENSMUSG00000117486, Epcam, Gm7400, Usp14, Snrpd1, Abhd3,
4930563E18Rik, Gm50063, Taf4b, Cdh2, Zscan30, Mir187, Fhod3, ENSMUSG00000054745, Wdr33, Iws1, Bin1, ENSMUSG00000097413, Nme5, Sil1, Gm50149, ENSMUSG00000118358, Pcdhb5, Pcdhgc3, Hdac3, Dele1, 1700086O06Rik, Spry4, ENSMUSG00000118257, Fgf1, Gm41708,
Gm31019, Tcerg1, Ppp2r2b, Dmxl1, Srfbp1, Ccdc192, 1700066O22Rik, Smim3, ENSMUSG00000102778, Wdr7, Atp8b1, Ldlrad4, Gm19062, ENSMUSG00000118244, Tmx3, Mrpl21, Ighmbp2, Cpt1a, Aldh3b3, Aldh3b2, Acy3, Ptprcap, Kdm2a, Tmem151a, Ccdc85b,
Rnaseh2c, Map3k11, Gm50315, Fam89b, ENSMUSG00000079467, Gm50435, Naa40, Gm18842, 9830166K06Rik, Ganab, Ahnak, Scgb1a1, ENSMUSG00000117700, Fads1, A430093F15Rik, Tmem109, Gm8369, Ms4a6d, Stx3, Gm44859, Fam111a, Gm15962, Gm50348, Mamdc2, Apba1,
Entrep1, Gm16216, D930032P07Rik, Cd274, Uhrf2, ENSMUSG00000058816, Ffar4, Plce1, Gm8717, Tbc1d12, Morn4, Sfrp5, Scd2, Mir5114, Scd1, Npm3, Gm15491, Nolc1, Cuedc2, Gm50339, ENSMUSG00000092966, Itprip, ENSMUSG00000118369, Acsl5, Adrb1,
4930449E18Rik, Fam171a1, Fam107b, Sephs1, Fbh1, ENSMUSG00000075525, Gad2, Psd4, ENSMUSG00000082307, Man1b1, Fut7, Abca2, Lcn5, Lcn9, Card9, Pierce1, Ddx31, Gtf3c4, Barhl1, Gm13547, Pkn3, Gm14487, ENSMUSG00000075416, Ptges, Tor1a,
Fnbp1, Fibcd1, Plpp7, Pip5kl1, ENSMUSG00000075405, St6galnac4, Stxbp1, Zbtb34, Pbx3, Gapvd1, Nek6, ENSMUSG00000087164, Mir181a-2, Mir181b-2, Wdr38, ENSMUSG00000085755, Zeb2, Gm13491, ENSMUSG00000084938, 4930555B11Rik, Baz2b, Cd302, Tbr1, Galnt3, ENSMUSG00000086231,
Chn1, ENSMUSG00000085015, Cwc22, Gm14469, Gm52948, Timm10, Ptprj, Mtch2, Rapsn, Gm13778, Madd, Arhgap1, ENSMUSG00000075036, Mir6999, Chst1, Prdm11, Mir129-2, Mir129b, Commd9, Caprin1, Hipk3, Lpcat4, Spint1, Ehd4, ENSMUSG00000065083,
Ell3, ENSMUSG00000081967, Trim69, Slc28a2, Spata5l1, Slc30a4, Eid1, Galk2, Slc27a2, Usp50, Blvra, Nphp1, Fbln7, Ckap2l, Gm14023, Siglec1, Hspa12b, Slc23a2, Tmem230, ENSMUSG00000085709, Ankef1, Gm36967, Gm11763, Cstdc2, Cst7,
Ninl, Zcchc3, H13, Dusp15, Hck, Ahcy, ENSMUSG00000109877, Mmp24os1, Cep250, Ergic3, Phf20, Gm14169, Src, Tgm2, Bpi, ENSMUSG00000083451, Plcg1, Tox2, Serinc3, 0610039K10Rik, Ada, Slpi, Mmp9, Slc35h1, ENSMUSG00000088926,
Snai1, ENSMUSG00000087684, Ripor3, Gm14236, Mocs3, Dpm1, ENSMUSG00000093752, ENSMUSG00000080415, Aurka, Cstf1, Stx16, Zfp971, Lsm14b, Psma7, Adrm1, Rps21, Mir3091, Arfgap1, Stmn3, Tpd52l2, ENSMUSG00000094830, Ythdf3, Cyp7b1, Mtfr1, Ghsr,
Tnik, ENSMUSG00000085702, Skil, Pik3ca, Usp13, Sox2, Fat4, Plk4, Gm37854, ENSMUSG00000102715, Gm37170, Foxo1, Lhfpl6, Gm42901, Ccna1, 4931419H13Rik, Gm8177, Wwtr1, Siah2, 4930593A02Rik, Gm37488, ENSMUSG00000048916, Lekr1, Rarres1, Serpini1,
Fstl5, Gm3513, Etfdh, 4930579G24Rik, Asic5, Npy2r, Bcan, Gpatch4, Entrep3, ENSMUSG00000086718, ENSMUSG00000086389, Kcnn3, 4632404H12Rik, S100a2, Mir7014, Mrps21, C920021L13Rik, Gm5544, Gm22341, Man1a2, Gm43061, Gm43260, Wnt2b, Atp5pb, Kcna3,
Ahcyl1, Gm12502, Sort1, Gm12523, Cfap276, Gm43097, Col11a1, Dph5, A930005H10Rik, Gar1, Pla2g12a, Bdh2, Gm43691, Gm43446, Rpl9-ps8, Clca3a1, Usp33, St6galnac3, Depdc1a, Sdcbp, Ttpa, Gm11915, Rigi, Dnaja1, Mir207,
Gm25010, Npr2, ENSMUSG00000092675, Hint2, Rnf38, ENSMUSG00000080850, Abca1, ENSMUSG00000083735, ENSMUSG00000081504, Gm12511, Elp1, Abitram, Txn1, Dnajc25, ENSMUSG00000092345, Alad, Col27a1, Gm11216, Tlr4, Gm5860, Gm11264, ENSMUSG00000086293, Snapc3, Hacd4, Gm13273,
ENSMUSG00000054351, Cdkn2a, ENSMUSG00000081987, Caap1, Jun, Cyp2j6, Nfia, Leprot, Dynlt5, Slc35d1, Gm12746, Faah, ENSMUSG00000086417, ENSMUSG00000070834, 1700012C08Rik, Rnf220, Kdm4a, Med8, Szt2, P3h1, AU022252, Pabpc4, Ndufs5, Maneal, Snip1,
Oscp1, Eva1b, Adprs, Tlr12, Hpca, Adgrb2, Gm12992, Tmem200b, Taf12, Rab42, ENSMUSG00000080615, Slc9a1, Mir5122, Zdhhc18, Fam110d, Extl1, Ldlrap1, Grhl3, Ifnlr1, Cnr2, Gale, Tcea3, Pink1, ENSMUSG00000098364, Miip,
Fv1, Mad2l2, Dffa, Kif1b, Ube4b, Pik3cd, Gm13067, Gm13091, Smim1, Prxl2b, Mmp23, Mib2, Fndc10, Pex1, Rbm48, Gatad1, Sri, Adam22, Rundc3b, Gm38242, Hgf, Gnai1, Rsbn1l, Cdk5, Fastk,
Tmub1, ENSMUSG00000105858, Agbl5, Cad, Rbks, Babam2, Spon2, Man2b2, Otop1, Pgcka1, Rell1, C030018K13Rik, Fam114a1, Mir574, Nsun7, Slc10a4, Ociad2, 1700019F05Rik, Scfd2, Gm42575, Nmu, Exoc1, Spmap2l, ENSMUSG00000087541, Rest,
Uba6, Pf4, Areg, G3bp2, Hnrnpdl, Coq2, ENSMUSG00000106492, Hsd17b13, Thoc2l, Gm22557, ENSMUSG00000072769, Tmem271rt, Tmem175, Gak, A430073D23Rik, Fbrsl1, Asphd2, ENSMUSG00000104576, Selplg, Gm43335, Dao, Trpv4, Ywhaq-ps2, Acads, Hspb8,
Gm43122, Taok3, Ksr2, Slc8b1, Rph3a, Rpl6, Gm26205, Gm15546, Adam1b, ENSMUSG00000104999, Acad12, Anapc5, ENSMUSG00000087336, Kntc1, Rsrc2, Hip1r, Arl6ip4, Rilpl1, Gm43034, Gtf2h3, Eif2b1, Ccdc92, Zfp664, Gm32585, ENSMUSG00000104932,
Crcp, Gtf2ird1, Gm42882, Lat2, Mettl27, Stx1a, Mlxipl, Tbl2, Upk3bl, Sh2b2, Ache, Gm42456, Dnaaf5, ENSMUSG00000086873, Elfn1, Brat1, Gm43037, Rbakdn, Daglb, Usp42, Atp5mf, Zkscan14, Gsx1, Mtus2, Gm15721,
ENSMUSG00000107098, ENSMUSG00000087647, Uspl1, Mm2pr, Alox5ap, Brca2, N4bp2l2, ENSMUSG00000106734, Gm37883, Col1a2, Gm43921, Ppp1r9a, Asb4, Asns, Gm8428, Ica1, Nxph1, Phf14, Foxp2, Tfec, ENSMUSG00000085264, ENSMUSG00000098570, ENSMUSG00000098791, Cadps2, Gm22267,
Gpr37, ENSMUSG00000104796, Gm13717, Rncr4, Klhdc10, Gm1401, Gm43748, Creb3l2, D630045J12Rik, Luc7l2, Kdm7a, Gm49041, 8030453O22Rik, Adck2, Braf, Fam131b, Rny3, Igf2bp3, Fam221a, Gm32479, Hoxaas2, Hoxa5, Mir196b, Hibadh, Gm24355,
Chn2, Abcg2, Nap1l5, ENSMUSG00000104819, Atoh8, Gm45051, Tmem150a, Gm38114, ENSMUSG00000107610, Mrpl19, Tacr1, Wbp1, Gm44127, Gm18290, Gm44091, Slc41a3, Fbln2, ENSMUSG00000097462, Gm44181, ENSMUSG00000105902, Gxylt2, Ppp4r2, Cand2, Rpl32, Snora7a,
ENSMUSG00000099869, ENSMUSG00000071237, Ankrd26, Atp6v1e1, Gm15856, ENSMUSG00000078042, Slc6a12, ENSMUSG00000093023, Gm44227, Mfap5, ENSMUSG00000055818, Ccnd2, Gabarapl1, ENSMUSG00000097675, Gm44182, Lrp6, Fam234b, ENSMUSG00000105415, Eps8, ENSMUSG00000088867, ENSMUSG00000087277, Gm44428, Oscar, Tfpt, Prpf31,
Cnot3, ENSMUSG00000085039, Leng9, Tmem150b, Ube2s, Zfp579, Zfp580, Epn1, Zfp28, Zfp128, Rps5, Rnf225, C5ar2, Gm44589, Ap2s1, Prkd2, ENSMUSG00000108671, Ccdc61, Bloc1s3, Trappc6a, Lncob1, Bcam, Gm26600, Zfp235, Zfp428,
Tmem91, Tgfb1, Numbl, Gm20479, ENSMUSG00000108592, Eid2b, Catsperg1, Zfp84, Gm26920, Zfp566, Fxyd1, Hpn, Uba2, Rhpn2, Dpy19l3, Uri1, Gm44646, Prmt1, Prr12, Tead2, Trpm4, ENSMUSG00000003271, Htatip2, Gm44753, Igf1r,
Nr2f2, Gm44553, ENSMUSG00000069196, Det1, ENSMUSG00000108791, Fanci, Rps17, Gm45867, ENSMUSG00000085080, Tmem126b, Dlg2, ENSMUSG00000108628, ENSMUSG00000089259, Gab2, Ndufc2, P2ry2, ENSMUSG00000073985, Rhog, Trim21, Or51r1, Fhip1b, ENSMUSG00000030664, 1110004F10Rik, ENSMUSG00000087621, ENSMUSG00000108650,
Itpripl2, Uqcrc2, Gm45112, Scnn1g, Cog7, Gm44987, Gm45847, Gm45846, Apobr, Sult1a1, Spn, Dctpp1, Zfp747l1, Zfp764l1, Zfp689, B130055M24Rik, Hsd3b7, Zfp696, Inpp5f, Gm44647, Gm4275, Plekha1, ENSMUSG00000086108, Nkx1-2, Ifitm3,
Mob2, Tspan32, Tspan32os, ENSMUSG00000089956, Gm45073, Arglu1, Mir7654, Lig4, Abhd13, ENSMUSG00000091443, ENSMUSG00000110278, Nek5, Slc25a15, 1810012K16Rik, Gpat4, ENSMUSG00000103925, ENSMUSG00000109674, Gm39157, Gm9951, Gm16793, Gm35021, B430010I23Rik, Helt, Irf2, Gm16675,
Wwc2, Aadat, Gm22018, Sh2d4a, 1700125H03Rik, Ndufa13, Borcs8, Rfxank, ENSMUSG00000079033, Tmem161a, Mpv17l2, Map1s, Tmem221, Fam32a, Mir7068, Sin3b, ENSMUSG00000109873, Gm45286, Zfp827, Mmaa, ENSMUSG00000097174, Gm8079, Anapc10, Abce1, Ndufb7,
Dnajb1, Brme1, Cc2d1a, Ier2, Neto2, Mir8109, N4bp1, ENSMUSG00000098434, Gapdh-ps16, Mmp2, Ces1g, ENSMUSG00000097194, Gm39234, Gm45750, Tradd, Fbxl8, Agrp, Gm5914, Psmb10, Dus2, Ddx28, Sntb2, Pdf, Ap1g1, ENSMUSG00000092671,
Glg1, Tmem170, Tmem231, Cmc2, Cenpn, Gm20694, Cibar2, ENSMUSG00000110631, Cpne7, Def8, Dbndd1, Rab4a, Ccsap, Galnt2, 2310022B05Rik, Tsnax, Tarbp1, Gm45746, Gm32856, Casp12, Cep126, Trpc6, ENSMUSG00000111198, Zfp266, Epor,
Rp9, Bmper, Spata19, Kcnj1, Fli1, Slc37a2, Gm48081, Robo3, Spa17, Sorl1, D630033O11Rik, Gm10686, Hinfp, Upk2, Phldb1, Jaml, Cep164, Apoa4, Bud13, Sdhd, Timm8b, Dixdc1, ENSMUSG00000032048, Dmxl2, Skic8,
Chrna3, Isl2, Gm17226, Scaper, Gm7435, Gm37842, ENSMUSG00000110930, Csk, Edc3, Insyn1, ENSMUSG00000093473, Pkm, Gm47923, ENSMUSG00000111147, I730028E13Rik, Itga11, Map2k1, Dennd4a, Igdcc3, Oaz2, Ciao2a, Rab8b, B230323A14Rik, Bnip2, Gm28731,
Rnf111, Gm27255, ENSMUSG00000097211, Rab27a, Unc13c, Gm37871, Gclc, Mei4, Me1, A330041J22Rik, Zfp949, Adamts7, Tbc1d2b, Plscr2, Gm5370, Gm29395, ENSMUSG00000065346, Trpc1, Tfdp2, Pik3r4, Twf2, Rpl29, Abhd14a, Tex264, Dock3,
ENSMUSG00000092963, Hemk1, 6430571L13Rik, Gmppb, Camp, Mir8107, Cmtm7, ENSMUSG00000097240, Gm2415, Gm16295, Vill, Acvr2b, Xirp1, Gm15566, Gm34425, Vipr1, Lyzl4, Klhl40, Gm47111, Clcn5, Tbc1d25, Srpx, Bcor, Gm9434, Kdm6a,
Araf, Cfp, Il13ra1, Slc25a43, Rpl39, Gria3, Stag2, Gm37564, Aifm1, Mbnl3, Fhl1, Rbmx, Tmem185a, Slc6a8, Dnase1l1, ENSMUSG00000048709, ENSMUSG00000084202, Klhl15, Amer1, Ar, Awat2, Il2rg, ENSMUSG00000092463, ENSMUSG00000099287, Armcx4,
B230119M05Rik, Esx1, Rnf128, Mid2, Lrch2, Gnl3l, Gm15172, Sms, Map7d2, Zrsr2, Bmx, Tceanc, ENSMUSG00000087677, Gm15261, Gm37277, Npbwr1, Pcmtd1, Adhfe1, Mybl1, ENSMUSG00000088916, 4930444P10Rik, Gm16070, Gm20954, Gm26418, Spata31e2,
Gm38173, Mir5103, ENSMUSG00000102336, Hs6st1, Neurl3, Sema4c, ENSMUSG00000087589, Cox5b, Aff3, Gm38135, Chst10, Mir6349, Rpl31, ENSMUSG00000102985, Il1r2, Slc9a4, Gm35801, Gm29041, Mettl21e, Gm8326, Tmeff2, Gm28323, Hibch, Akap19, Osgepl1,
Gm18800, Gm37863, Gtf3c3, Pgap1, ENSMUSG00000102642, Mars2, Spats2l, Stradb, Wdr12, Carf, Gm28925, Gm28926, Unc80, Marchf4, Aamp, Cyp27a1, Mir375, Resp18, Stk11ip, Gm5257, Scg2, Ap1s3, Serpine2, Fam124b, Gm37210,
ENSMUSG00000065055, ENSMUSG00000113846, Dner, Mir5126, Gm37738, Sp110, Gm16094, Gpr55, Psmd1, Nmur1, Ecel1, Chrnd, Usp40, Ugt1a6b, Gm15374, Dnajb3, ENSMUSG00000101662, LOC102637806, Col6a3, Klhl30, Erfe, Gm37036, Hdac4, Or9s13, Slco4c1,
Panct2, B230216N24Rik, Serpinb12, Serpinb8, Tsn, Steap3, En1, Gm29345, Gm37174, Actr3, Lypd1, Gm28857, Gm25549, Gm37084, Srgap2, Ctse, Rab29, Blacat1, Gm15851, Gm26783, Gpr25, Gm26781, Zfp281, Platr23, Nr5a2,
Gm28556, Gm37423, 4933436E23Rik, Aspm, Rgs18, Pla2g4a, Gm9687, Colgalt2, ENSMUSG00000079138, 4930452N14Rik, 4930532M18Rik, Gm29441, BC034090, Lhx4, Qsox1, Gm37328, Gm38329, Zbtb37, Gas5, Gm26224, Gm22357, Gm22489, Dnm3, Mettl13, Prrx1,
Gorab, Selp, Ccdc181, Gm32391, Mpc2, Dcaf6, Adcy10, Pou2f1, Gm26665, ENSMUSG00000091393, Mir6347, Aldh9a1, ENSMUSG00000095752, Rgs4, Ccdc190, Ddr2, Gm6345, Nos1ap, Gm37030, Gm10522, Fcgr3, B4galt3, Dedd, Klhdc9, Arhgap30,
Cd48, ENSMUSG00000103083, Or10aa1, Rgs7, Gm15423, 4930527J03Rik, Itpkb, ENSMUSG00000055676, Stum, Gm18036, Ephx1, Gm37431, ENSMUSG00000089429, Gm37177, Trp53bp2, ENSMUSG00000073482, Rpl21-ps1, Mir1981, Spata17, Gm38161, Gm37688, ENSMUSG00000102246, Rcor3, Traf3ip3, G0s2,
Gm32250, Gm22739, ENSMUSG00000096553, Mtrf1l, Ulbp1, Gm48614, ENSMUSG00000111165, 4930598N05Rik, Fbxo30, ENSMUSG00000097007, Gm23044, Gm48843, Gm37299, Heca, Reps1, Perp, Gm48483, Gm48546, Pex7, Gm33619, Gm33728, ENSMUSG00000097739, ENSMUSG00000097053, Mir7663, Gm40614,
Stx7, Moxd1, Gm40617, Gm9767, Gm18507, 9330159F19Rik, Nkain2, Frk, Hdac2, Rev3l, Traf3ip2os1, Slc16a10, Foxo3, Nr2e1, Sec63, Gm48671, Gm29245, Gm47927, Gm47502, Grik2, Gm48123, Rps19-ps10, Gm36595, ENSMUSG00000112327, ENSMUSG00000111988,
Duxf4, ENSMUSG00000093573, Gm48074, Fam241b, Gm47574, ENSMUSG00000111941, Gm46234, Adora2a, Lrrc75b, Gstt2, Mif, Derl3, Smarcb1, Mmp11, Chchd10, Gm5134, Pttg1ip, Gm48178, Krtap10-34, Mir6908, Mier2, C2cd4c, Gm48495, Mir6910, Elane,
Cfd, Wdr18, Arhgap45, Atp5f1d, Mir6911, Gm15122, ENSMUSG00000084658, Creb3l3, ENSMUSG00000085779, Ncln, Gm47697, Gm4924, Gm4799, Aldh1l2, ENSMUSG00000112479, Gm48195, Gm48144, Scyl2, 1500026H17Rik, Anks1b, Gm32468, Amdhd1, Ccdc38, Ube2n, Gm47725,
Gm24433, Gm8613, Atp2b1, ENSMUSG00000055108, Gm34574, LOC118567817, ENSMUSG00000112082, Gm34983, Lin7a, Ptprq, Nav3, ENSMUSG00000111968, Tmem19, Thap2, Lgr5, Cct2, Yeats4, Gm48772, 4933411E08Rik, ENSMUSG00000112402, Gm38289, Tbc1d30, Gns, Rassf3, Tafa2,
Gm47862, Lrig3, 1700021G15Rik, Gm23664, Gm47200, Coxfa4l2, Hsd17b6, Apon, Cnpy2, Nabp2, Zc3h10, Cdk2, Dgka, Sfi1, Gm12592, Rnf185, 8430429K09Rik, Sec14l2, Gm11956, Osm, Ap1b1, Gas2l1, Gm25142, Ogdh, Tbrg4,
Igfbp1, Igfbp3, Spred2, Gm12034, Ugp2, ENSMUSG00000088010, Gm24398, Sanbr, Ccnjl, 4930597A21Rik, Sox30, ENSMUSG00000092894, Gm12194, Tbc1d9b, Mrnip, ENSMUSG00000082545, Grm6, Zfp454, N4bp3, D930048N14Rik, ENSMUSG00000058073, ENSMUSG00000082380, Csf2, ENSMUSG00000086039, Slc36a3os,
Slc36a1os, Gm22884, Gm12238, ENSMUSG00000086460, Glra1, Gm24253, ENSMUSG00000084169, 4933424L21Rik, Sap30l, 2010001A14Rik, Gm12247, Trim58, Or5af1, Slc47a1, Akap10, ENSMUSG00000081340, Gm12276, Gm12949, Gm27194, Hs3st3a1, Usp43, Gm12305, Pik3r6, Mfsd6l, 9130213A22Rik,
Wrap53, Trp53, Asgr2, Gm12311, Slc16a13, Mir7115, Cxcl16, Zmynd15, Mink1, Gm12315, Scimp, Rabep1, Nlrp1a, Pitpnm3, ENSMUSG00000084599, Fbxo39, P2rx1, P2rx5, Rtn4rl1, Mir3971, Liat1, Tlcd3a, Gm12341, Bhlha9, Cpd,
Slc6a4, Nsrp1, Mir423, Ssh2, Ankrd13b, Gm10277, Dhrs13, Dhrs13os, Slc13a2, Gm17235, Wsb1, Evi2b, Rab11fip4, Rab11fip4os1, Gm24454, Atad5, Tefm, Adap2os, Spaca3, 4930507D10Rik, Gm17268, Nle1, Slfn5, Slfn2, Slfn3,
Pex12, Mmp28, Wfdc21, Ggnbp2, Bcas3os2, Tbx2, 2610027K06Rik, Gdpd1, Gm11479, Mpo, Srsf1, Gm11508, Gm15892, Vezf1, ENSMUSG00000018378, ENSMUSG00000085798, Hlf, Utp18, Mbtd1, Spata20, Chad, H1f9, Sgca, Dlx3, Abi3,
B4galnt2, Ube2z, Hoxb13, ENSMUSG00000099107, ENSMUSG00000099133, Hoxb9, Hoxb5os, Hoxb4, ENSMUSG00000075589, Hoxb2, Gm11611, Fbxo47, Cacnb1, Gm11629, Fbxl20, Erbb2, Lrrc3c, Med24, Top2a, A830036E02Rik, Krtap1-4, Krtap4-7, Gm14182, Krtap4-13, Gm12347,
ENSMUSG00000085604, Cavin1, Mir6928, Mlx, Lsm12, Hdac5, Mir8101, Arhgap27, Arhgap27os3, Nsf, Mapt, ENSMUSG00000106014, Dcaf7, Ccdc47, Ddx42, Ftsj3, Psmc5, Prr29, Gm11714, C330019F10Rik, Helz, Mir6932, Gm11684, Kcnj2, Sstr2,
ENSMUSG00000085844, Ttyh2, Kif19a, Cd300ld3, Cd300lf, Fads6, Hid1, ENSMUSG00000085072, Nup85, Erln, Zacn-ps, ENSMUSG00000064588, Mgat5b, Gm11732, Gm34418, Gm11734, Dnah17, Cbx4, Rnf213, Aatk, Cep131, Slc16a3, Uts2r, Ogfod3, Hexd,
Narf, Wdr45b, Mir7236, Kif3c, Ncoa1, 2900045O20Rik, Gm46323, 1700022H16Rik, Gm48792, Gm48088, ENSMUSG00000096633, Lratd1, Greb1, ENSMUSG00000113093, 5730507C01Rik, Gm48667, Iah1, Gm20472, 9030624G23Rik, ENSMUSG00000113745, ENSMUSG00000113669, Cbll1, Dus4l, Cog5, ENSMUSG00000112171,
Gm19056, Gm18622, Prps1l1, Scin, Nova1, Prkd1, Dtd2, Nubpl, Npas3, Rpl18a-ps1, Mis18bp1, ENSMUSG00000099250, ENSMUSG00000105145, ENSMUSG00000105398, Tmx1, ENSMUSG00000113302, ENSMUSG00000112950, 4930404H11Rik, ENSMUSG00000114028, Daam1, Dhrs7l, Mthfd1, Gm47525, Gm17194, Rad51b,
ENSMUSG00000112701, Gm47874, Smoc1, Mir3067, Gm49654, Dcaf4, Gm47748, Acot2, Acot4, Mlh3, Batf, Flvcr2, Sptlc2, Tshr, Cep128, Gm47109, Gm47138, Gm47206, Gm48147, D130020L05Rik, Gm20702, Trip11, ENSMUSG00000093579, Atxn3, Golga5,
ENSMUSG00000055271, Serpina11, Serpina3b, Serpina3c, Gsc, ENSMUSG00000114826, Gm47672, Gm47796, Gskip, Bcl11b, ENSMUSG00000097847, Cyp46a1, Degs2, Gm47187, Gm34785, Gm48405, Gm266, Coa8, Bag5, Zfyve21, Xrcc3, Clba1, Gm47474, Nudt14, Ighv14-2,
ENSMUSG00000102524, ENSMUSG00000105438, Ighv1-5, ENSMUSG00000098357, ENSMUSG00000076688, ENSMUSG00000094694, ENSMUSG00000102502, ENSMUSG00000102888, Ighv1-12, ENSMUSG00000104422, Ighv1-24, ENSMUSG00000103395, ENSMUSG00000103873, ENSMUSG00000102535, Ighv1-42, Ighv1-47, Ighv8-4, ENSMUSG00000094198, ENSMUSG00000094787, Ighv1-55, Ighv1-56, Gm7019, Ighv8-7, Ighv1-58, ENSMUSG00000095197,
ENSMUSG00000094087, ENSMUSG00000102765, ENSMUSG00000102313, ENSMUSG00000102332, Gm37511, Ighv1-62-2, Ighv1-62-3, Ighv1-63, Ighv1-64, ENSMUSG00000106325, ENSMUSG00000104593, ENSMUSG00000095519, Ighv1-67, Ighv1-69, ENSMUSG00000076731, ENSMUSG00000106601, Ighv1-71, ENSMUSG00000096074, Ighv8-13, ENSMUSG00000106599, Ighv1-74, ENSMUSG00000091087, ENSMUSG00000096020, Ighv1-77, Gm5034,
ENSMUSG00000105123, ENSMUSG00000094075, ENSMUSG00000094689, Ighv1-82, Ighv1-84, ENSMUSG00000096150, ENSMUSG00000105605, ENSMUSG00000101814, Sp4, Macc1, ENSMUSG00000088475, Akr1c12, Gm48890, ENSMUSG00000088112, Gpr137b, ENSMUSG00000088470, Gng4, Gm48017, ENSMUSG00000114057, Inhba, ENSMUSG00000113432, Elmo1, Gm7614, Aoah, Pom121l2,
Vmn1r210, H3c1, ENSMUSG00000085603, Prl6a1, Dusp22, Gm48662, ENSMUSG00000087276, Serpinb1b, Serpinb9d, 1110046J04Rik, ENSMUSG00000088573, ENSMUSG00000114329, Ly86, ENSMUSG00000100022, Riok1, Cage1, Gm48056, Gm47061, Gm26688, Gm47067, Smim13, Gm26877, Cd83, Gm27007, Dtnbp1,
Rnf144b, ENSMUSG00000114843, 4930471G24Rik, A330033J07Rik, A330048O09Rik, Gm37238, Fam120a, Wnk2, Gm47977, LOC139441153, S1pr3, Shc3, Sptlc1, Gm16578, 4833439L19Rik, Unc5a, Rab24, Mxd3, Grk6, Dok3, Tifab, Slc25a48, Ubqln1, Spata31d1a, ENSMUSG00000076246,
Zfp935, Zfp1008, ENSMUSG00000095020, ENSMUSG00000096098, Gm48812, Gm47585, ENSMUSG00000113459, Gm47250, Gm47254, Zfp455, Zfp457, Zfp874a, Gm38307, Adcy2, ENSMUSG00000113121, ENSMUSG00000113909, Sdha, Ccdc127, Slf1, 2210408I21Rik, Gm48566, ENSMUSG00000050334, Gm47635, Rps23, Rasgrf2,
Ankrd34b, ENSMUSG00000090907, Spz1, A630019I02Rik, Tent2, Gm32351, Tbca, Pde8b, ENSMUSG00000113631, Gm48138, Plp2rt, Gm35215, Ocln, Ccdc125, Gm37830, ENSMUSG00000114326, ENSMUSG00000114422, Elovl7, Depdc1b, ENSMUSG00000090358, Mir1904, Gpx8, Cspg4b, ENSMUSG00000114659, Itga2,
Nnt, ENSMUSG00000116207, Nim1k, ENSMUSG00000114369, ENSMUSG00000094634, Dnase1l3, Cfap20dc, 4930455B14Rik, Gm47794, Kcnk5, Ecd, Fam149b, Sec24c, Dlg5, ENSMUSG00000114288, Slmap, Il17rd, ENSMUSG00000093034, ENSMUSG00000097002, Prkcd, Dnah1, Gm49217, Ogdhl, Tmem273, Gm49108,
Npy4r, Gprin2, Glud1, Shld2, Ldb3, Prxl2a, Gm15765, ENSMUSG00000115410, Ktn1, ENSMUSG00000115827, Mettl17, Gm49256, Trav4-4-dv10, Trdv3, Traj29, Traj24, Traj23, Traj4, Prmt5, Mir686, Psmb11, Cebpe, Pabpn1, Efs, Cmtm5,
ENSMUSG00000100162, Gm23596, Emc9, Dhrs1, Nop9, Gja3, Gm8971, Gm48453, Arl11, Dleu7, Defb48, ENSMUSG00000087652, Scara5, Ccdc25, Ephx2, Adra1a, ENSMUSG00000114621, Nefl, Nefm, Adam28, ENSMUSG00000114316, Dok2, Gm16549, Gm4606, Lrrc63,
Lcp1, ENSMUSG00000089733, 4930431P22Rik, Ccdc122, Lacc1, Akap11, Gm9748, Gm32455, ENSMUSG00000115242, ENSMUSG00000115319, Tbc1d4, Scel, Trim52, Gm31072, 1700100I10Rik, Mir6239, Gm54621, Nalcn, Osmr, Gdnf, Il7r, Spef2, ENSMUSG00000088803, ENSMUSG00000103130, Gm49100,
Gm49233, ENSMUSG00000068964, Marchf6, ENSMUSG00000088062, 9430069I07Rik, Erich5, Nipal2, Gm48932, Polr2k, ENSMUSG00000115715, Gm22353, ENSMUSG00000115547, Baalc, Gm49097, Gm16291, Gm49254, 9330182O14Rik, ENSMUSG00000115069, ENSMUSG00000097232, Tmem74, Utp23, Gm49257, Gm22488, Gm36617, ENSMUSG00000097493,
Pvt1, ENSMUSG00000098998, Ndrg1, Adgrb1, ENSMUSG00000093340, Ly6d, Cyp11b1, Cyp11b2, Ly6m, ENSMUSG00000100880, Eppk1, ENSMUSG00000092920, Gpaa1, Gm22107, ENSMUSG00000097057, ENSMUSG00000068226, Rac2, Cyth4, Elfn2, Cdc42ep1, Gm49510, Nol12, Gcat, Nptxr, Tab1,
Enthd1, Grap2, Gm49512, Gm25131, Ccdc134, Srebf2, Serhl, Rrp7a, Bik, Parvg, Rtl6, AU022754, Cdpf1, Celsr1, Zdhhc25, Ttll8, Mapk11, Acr, ENSMUSG00000078847, Gm49545, Slc2a13, Rpap3, Rapgef3, Zfp641, Kansl2,
Gm49442, Kcnh3, Aqp2, Asic1, Gm16537, Letmd1, ENSMUSG00000097827, Acvr1b, Gm49499, Gm35853, Krt86, Gm5414, Krt74, Krt76, Gm4544, Hoxc12, Mefv, Or2c1, ENSMUSG00000085048, AU021092, ENSMUSG00000096398, Eef2kmt, Clec16a, Gm9961, Nde1,
Gm49517, Snai2, Gm18334, Aifm3, Ranbp1, Trmt2a, Gnb1l, Rtl10, B3gnt5, Map6d1, ENSMUSG00000116913, Ap2m1, Eif4g1, Polr2h, Gm49750, Dgkg, Gm18896, Hes1, Gm49645, Gm49756, ENSMUSG00000087605, Tnk2os, Gm26769, Fyttd1, Iqcg,
Rpl35a, Wdr5b, Gm10913, Csta3, Stfa1, Cstdc5, Gm15845, Stfa3, Eaf2, Golgb1, Gm49599, Btnl12, Gpr156, Nr1i2, Gramd1c, Naa50, Atp6v1a, Rmp64, Cd200r4, Gm6903, Retnlg, 4930542D17Rik, Gm26369, Rpl24, Gm28037,
ENSMUSG00000116999, Abi3bp, Gm20942, Gm9584, Robo2, Gm30726, Gm49590, Mir155, Usp16, Gm22808, ENSMUSG00000055972, Gm49714, Eva1c, ENSMUSG00000116782, ENSMUSG00000116834, Cbr1, Sim2, Gm48978, Bace2, Gm4829, ENSMUSG00000116860, 1700010I14Rik, Acat3, Smok2b, Gm5091,
ENSMUSG00000116718, Gm6712, Lix1, Zfp213, Gm53023, 9530082P21Rik, Mir5125, Prss21, Prss27, Pdpk1, Abca3, ENSMUSG00000080342, Tmem204, Cacna1h, Sox8, Cerox1, Wfikkn1, Capn15, 1700022N22Rik, Arhgdig, Rgs11, Gm50328, Hmga1, Gm49774, Gm49803,
Tcp11, Gm50238, 1700030A11Rik, Gm49868, Stk38, Cdkn1a, ENSMUSG00000117050, ENSMUSG00000067575, Ppil1, Gm50068, Fgd2, Tbc1d22b, Tmem217, Gm28052, Gm50016, ENSMUSG00000086534, Ubash3a, Pde9a, Ndufv3, Gm38099, Gm50222, ENSMUSG00000097305, Ephx3, Zfp799, Or10h28,
Myo1f, Zfp414, Pram1, Rps18, Vps52, H2-K1, H2-Oa, Brd2, Gm20493, H2-DMb2, H2-DMb1, Gpsm3, Agpat1, Slc44a4, Ly6g6e, Ly6g5b, Csnk2b, Gpank1, Gm17705, Gm16181, Gm25128, Gm52987, Ier3, Tubb5, ENSMUSG00000087443,
Polr1has, Zfp57, Ptchd4, Adgrf4, Pla2g7, Tdrd6, ENSMUSG00000089849, Spats1, Gm17080, Gm16172, Mrpl14, Tmem63b, Polh, Xpo5, Mir6976, Cul7, Tbcc, Taf8, Frs3, Gm21981, Mdfi, n-R5s28, Trem3, Apobec2, Gm45330,
Gm37173, Gm9191, Ckb-ps2, Pot1b, Plin4, Fem1a, Znrf4, Nrtn, Rfx2, ENSMUSG00000117053, Dlgap1, Gm49905, Myl12a, Lbh, Heatr5b, Gpatch11, Pkdcc, Haao, Ppm1b, 1110020A21Rik, C330024C12Rik, Kcnk12, Gm27038, Gm10556, Gm26682,
Zeb1, ENSMUSG00000103138, Rab18, ENSMUSG00000117556, Gm35232, Riok3, Npc1, Gm29199, Impact, Gm50035, Rmp24, Sft2d3, Etf1, Paip2, Gm50163, Gm50199, Slc35a4, Apbb3, Wdr55, Dnd1, Pcdhac1, Pcdhac2, Arap3, Gm19100, ENSMUSG00000099488,
Rbm27, Gm4013, Ythdc2, Prr16, Sncaip, Prdm6, Gm19466, Gm50366, Zfp608, Gm4221, Gm18739, Ppargc1b, Arhgef37, Gm50171, ENSMUSG00000114210, Gm50368, Gm50246, Sec11c, Gm50148, Gnal, Rnmt, Mims1, ENSMUSG00000110211, ENSMUSG00000117889, Gm32548,
Mapk4, Gm9925, Setbp1, Gm50209, Gm30889, ENSMUSG00000118152, Dok6, Gm45871, Lrp5, Gm50374, Cdk2ap2, ENSMUSG00000097233, Carns1, Tbc1d10c, Ppp1ca, Gm50251, Gm50230, Rhod, Top6bl, ENSMUSG00000118263, Cfl1, ENSMUSG00000083458, Pygm, Nrxn2, Ccdc88b,
Esrra, Dnajc4, Nudt22, Trpt1, Fermt3, Otub1, ENSMUSG00000118280, ENSMUSG00000087830, Gm50139, B3gat3, ENSMUSG00000114220, Myrf, Dagla, Syt7, Cd5, Slc15a3, Prpf19, Gm28935, Osbp, Gm45116, ENSMUSG00000090147, Foxb2, Ptar1, ENSMUSG00000117979, Dmrt1,
Glis3, Gm9895, ENSMUSG00000117964, Gldc, Asah2, Gm29946, Acta2, Gm50147, Hhex, Gm38345, Pde6c, Zfp518a, Mir8092, Pik3ap1, Lcor, Slit1, Crtac1, Loxl4, ENSMUSG00000092250, ENSMUSG00000118236, 4933403J19Rik, Gm50323, Sec31b, Pax2, Lzts2,
Pprc1, Gbf1, Psd, 2310034G01Rik, Calhm3, Neurl1a, Cfap43, Cfap58, AA387883, Gm30381, Rbm20, Gm16299, Adra2a, Dclre1a, Nhlrc2, Gm50100, Vwa2, Afap1l2, Gm4242, ENSMUSG00000081005, Nudt5, Cdc123, A230108P19Rik, Celf2, Gm37520,
ENSMUSG00000102196, Gm37851, ENSMUSG00000103321, Rbm17, Gm37881, Ankrd16, Mindy3, St8sia6, ENSMUSG00000087086, Skida1, ENSMUSG00000086340, ENSMUSG00000083070, Gpr158, Apbb1ip, Gm13357, Abi1, Gm13459, ENSMUSG00000083796, Slc34a3, Rnf208, Tprn, Sapcd2, Clic3, Lhx3, Snora17,
Snhg7os, Cacfd1, Dbhos, Col5a1, ENSMUSG00000085766, Gfi1b, Urm1, Odf2, Mir6997, 9330198N18Rik, Tor1b, Lamc3, Pomt1, ENSMUSG00000086216, Naif1, Gm13412, Eeig1, ENSMUSG00000086939, ENSMUSG00000089596, B3galt9, Glt6d2, Gm35202, Ttll11, Gm43621, Pdcl,
ENSMUSG00000085201, Nr6a1, Arpc5l, Arhgap15, ENSMUSG00000098320, Lypd6b, Tnfaip6, Cytip, Gm13572, ENSMUSG00000086603, ENSMUSG00000088340, Gm13595, Phospho2, Cfap210, Sp5, Erich2, Erich2os, Chrna1, Lnpk, ENSMUSG00000087205, Hoxd13, Mtx2, Gm13656, Ift70b, Itga4,
Dusp19, Zfp804a, Ctnnd1, Selenoh, Prg3, Or8u8, Or4c10b, Or4c10, Or4c3, Nr1h3, Chrm4, ENSMUSG00000085261, Alx4, Ext2, Gm13889, Mir670, Fjx1, ENSMUSG00000076234, Gm13875, Cd59a, ENSMUSG00000077236, Elp4, Immp1l, ENSMUSG00000077480, Gm13914,
Mettl15, Lgr4, Or4k51, Or4f6, Grem1, Aqr, ENSMUSG00000103562, Rasgrp1, Bub1b, Rad51, Dnajc17, Zfyve19, Vps18, Zfp106, Serf2, Slc28a2b, Bloc1s6, Bloc1s6os, 4930517E11Rik, Adra2b, Mal, Gm14009, Gm14010, Tmem87b, Tmem239,
Ubox5, Fastkd5, Ddrgk1, Gm39938, Lamr1-ps1, Gm14051, Chgb, Bmp2, Gm14210, ENSMUSG00000085640, Ism1, ENSMUSG00000085071, Macrod2, Kif16bos, Gm11673, Gm5535, ENSMUSG00000081450, ENSMUSG00000088213, Sstr4, Zfp120, Gm14128, Gm23598, Angpt4, Slc52a3, Sox12,
Mcts2, ENSMUSG00000093306, Pdrg1, Tspyl3, 2310005A03Rik, Ncoa6, Gm37790, Mir7685, Ralgapb, Ppp1r16b, Emilin3, L3mbtl1, Mybl2, Hnf4aos, Gm14302, Gm20458, Cd40, Znfx1, Zfas1, Gm25878, ENSMUSG00000098430, Cebpb, Kcng1, Mims2, Cass4,
Vapb, Gm14407, Hrh3, Lama5, Gid8, Mir124a-3, ENSMUSG00000098051, Ythdf1, Rtel1, Gm22074, Hey1, Sirpd, Hltf, Lrrc34, Lrriq4, Mir7008, Cldn11, ENSMUSG00000106096, Gm42208, ENSMUSG00000086181, Intu, Fundc2b, D3Ertd751e, Sclt1, Gm2328,
Gm29741, Pcdh18, Gm37199, Mgarp, Gm37261, Gm30074, Gm43472, Nhlrc3, Proser1, Exosc8, Alg5, ENSMUSG00000083538, Erich6, Med12l, Gm43570, ENSMUSG00000103502, ENSMUSG00000103513, Gm26442, Gm43516, Arl14, Sptssb, 6430573P05Rik, 4930589L23Rik, Gm42476, Gm16000,
ENSMUSG00000056023, Dchs2, Gatb, ENSMUSG00000085527, Sh3d19, Prss48, Gm26343, Fcrl1, Prcc, ENSMUSG00000092876, Mir3093, Gm3764, Mir9-1, Bglap3, Sema4a, Scamp3, Mir92b, Gm15417, Flad1, Pmvk, Ltap1, Ubap2l, Gm53012, Rps27, Creb3l4

Transcription factor: Runx2 (runt related transcription factor 2)
